# hemangioblastoma

Organism: Homo sapiens
Source: Rat Genome Database disease ontology annotations
Evidence codes: EXP inferred from experiment; IAGP association of genotype and phenotype; IEP expression pattern

A benign tumor of the nervous system that may occur sporadically or in association with VON HIPPEL-LINDAU DISEASE. It accounts for approximately 2% of intracranial tumors, arising most frequently in the cerebellar hemispheres and vermis. Histologically, the tumors are composed of multiple capillary and sinusoidal channels lined with endothelial cells and clusters of lipid-laden pseudoxanthoma cells. Usually solitary, these tumors can be multiple and may also occur in the brain stem, spinal cord, retina, and supratentorial compartment. Cerebellar hemangioblastomas usually present in the third decade with INTRACRANIAL HYPERTENSION, and ataxia. (From DeVita et al., Cancer: Principles and Practice of Oncology, 5th ed, pp2071-2)

Genes annotated directly (8):
- CXCR4 (C-X-C motif chemokine receptor 4): IEP PMID:27388534
- DLL4 (delta like canonical Notch ligand 4): IEP PMID:27388534
- HEY1 (hes related family bHLH transcription factor with YRPW motif 1): IEP PMID:27388534
- HIF1A (hypoxia inducible factor 1 subunit alpha): EXP from CTD PMID:15341671
- MAP3K3 (mitogen-activated protein kinase kinase kinase 3): IAGP from ClinVar PMID:25728774
- NDRG1 (N-myc downstream regulated 1): EXP from CTD PMID:15341671
- NOTCH4 (notch receptor 4): IEP PMID:27388534
- VHL (von Hippel-Lindau tumor suppressor): IAGP from ClinVar PMID:12405390

Further genes annotated to more specific terms (8):
- BRD4 (bromodomain containing 4)
- SLC18A1 (solute carrier family 18 member A1)
- MMP3 (matrix metallopeptidase 3)
- CCND1 (cyclin D1)
- EPAS1 (endothelial PAS domain protein 1)
- CFTR (CF transmembrane conductance regulator)
- KMT5A (lysine methyltransferase 5A)
- BRAF (B-Raf proto-oncogene, serine/threonine kinase)

Identifier: DOID:5241
Synonyms: capillary hemangioblastoma; hemangioblastomas; Multiple Hemangioblastoma; multiple hemangioblastomas
Parent terms: is a hemangioma; is a capillary hemangioma
Child terms with annotated genes: von Hippel-Lindau disease (7); retinal hemangioblastoma (2); cerebellar angioblastoma (1)
